Organism: Homo sapiens
Source: DisGeNET, curated associations
Class: Disease or Syndrome

Associated genes (6):
- DLL3 (delta like canonical Notch ligand 3): score 0.87; GENOMICS_ENGLAND, UNIPROT; 2 papers
- TBX6 (T-box transcription factor 6): score 0.52; GENOMICS_ENGLAND; 0 papers
- RIPPLY2 (ripply transcriptional repressor 2): score 0.51; ORPHANET; 1 papers
- HES7 (hes family bHLH transcription factor 7): score 0.44; GENOMICS_ENGLAND; 0 papers
- MESP2 (mesoderm posterior bHLH transcription factor 2): score 0.43; GENOMICS_ENGLAND; 0 papers
- LFNG (LFNG O-fucosylpeptide 3-beta-N-acetylglucosaminyltransferase): score 0.42; GENOMICS_ENGLAND; 0 papers

Disease: Jarcho-Levin syndrome
UMLS: C0265343
